# bacterial-type flagellum-dependent swimming motility

Organism: Pseudomonas aeruginosa PAO1
Source: Gene Ontology annotations
Aspect: biological process
Evidence codes: IMP mutant phenotype

Bacterial-type flagellum-dependent cell motility that results in the smooth movement of a cell through a liquid medium.

Genes annotated directly (7):
- ccmC (heme exporter protein CcmC): involved in, IMP PMID:16824107
- ccmF (cytochrome c-type biogenesis protein CcmF): involved in, IMP PMID:16824107
- dnaK (molecular chaperone DnaK): involved in, IMP PMID:28758636
- lon (Lon protease): involved in, IMP PMID:17259618
- PA1242 (hypothetical protein): involved in, IMP PMID:24376018
- ppx (exopolyphosphatase): involved in, IMP PMID:24275100
- waaL (O-antigen ligase WaaL): involved in, IMP PMID:15838026

Identifier: GO:0071977
Synonyms: bacterial-type flagellum-mediated cell swimming
Parent terms: is a bacterial-type flagellum-dependent cell motility; is a cell swimming
